Organism: Homo sapiens
Source: ChEA3 tissue library, lung
Content: genes co-expressed with the factor in samples of this tissue

Co-expressed genes (300):
LRRC57, ZNF793, MROH7, CFAP92, KCNJ6, CCDC122, ZKSCAN3, ZNF506, ZNF445, FAM221A, CHRNA7, LINC02898, ZBTB8B, RP11-536C10.3, GRAMD4P3, RPS6KA5, ANKLE1, GALR1, ZNF844, ZNF562, CA5A, MTRFR, ZC3H11D, RP11-307A17.2, ZNF519,
MYLK3, TRPM3, CYB5R5, MGAT4C, KCNB1, ACOT11, ZNF850, HELB, SPP2, MAB21L3, ADCY2, RP5-1000K24.2, CCDC30, ZNF670-ZNF695, CFAP69, PCSK5, MCF2L2, RGMA, HINFP, GNRHR2, ZBTB8A, ZNF431, ZNF713, GADL1, PCDHA4,
CCDC125, ZNF788P, INTU, KIAA1328, WTIP, TCAF2, ZNF169, C4orf36, ZNF493, ASB3, FGF13, SLC35E3, C4BPB, ZSCAN30, NXNL2, TOGARAM2, ABRAXAS1, PGM5P2, SRD5A1, SHC4, EFCAB6, RP11-74M13.4, HTN1, EYS, CRYBB2P1,
CYSLTR1, AL023806.1, KIF6, RP11-10O17.1, PEX26, REXO1L1P, ZNF471, ADAMTSL3, RILPL2, TMEM212, TBC1D32, PDE12, UNC80, MTO1, RP11-749H20.3, ACBD7, LRRTM4, KLHL33, L2HGDH, GLIPR1L2, POTEC, FAM228B, METTL21A, ALG11, CLN5,
RP11-308D16.2, XKR9, BTBD19, CYP46A1, RILPL1, ZNF470, TMEM182, MIPOL1, SERPINA10, KCNK6, ABCC9, MPV17L, C12orf60, ZNF585A, TTC7B, RP11-153M7.3, RP11-402K9.1, RP11-47I22.4, HERC2P5, NIBAN3, HERC2P8, ACSM2A, LDHAL6CP, CCDC169, AC008072.1,
OPHN1, NEGR1, C15orf40, STK33, KCNE4, ASPA, FLRT2, SULT1B1, NAV3, ATP10B, GSG1, PKD1L2, PACRGL, EPPIN, PARP15, RDH16, GYG2P1, SPINK9, ZNF665, AC156455.2, RP1-76C18.1, CDKL5, KIAA2012, TBC1D8B, UNC13C,
KPNA5, CYB5R4, RASEF, OR4A14P, EFCAB3, DPY19L2P2, ERVW-1, OPRM1, SPTLC3, SLCO1A2, KIR3DX1, XKR4, CA6, ATXN3, HTN3, ATP9B, MYO15A, NANOG, DYNAP, WDPCP, CCDC90B, FSIP2, FAM241A, UTS2B, AP002962.1,
CT476828.20, MED9, CNKSR3, DRAXIN, ORC4, APOL4, FAM47E, FBXO15, RP1L1, TSSC2, NOPCHAP1, BLOC1S6, OR11A1, CTC-281F24.3, ZNF8, SPATA6L, ZNF37BP, POU2AF1, IGFL4, INO80C, CHST12, RP11-526A4.1, OPA3, AC008132.13, SCART1,
RPAP2, TCTN1, PPP5D1P, TTC34, ZNF556, CDH8, CECR7, ZNF891, ZNF347, REDIC1, FOXL2NB, ODF2L, NOS1, ZNF667, RP11-192H23.4, CTD-2554C21.2, C2CD3, FRK, HTRA4, TMEM45A, CFAP54, CAPS2, UGT8, PPIP5K2, CATSPERG,
CYP3A5, TCF23, AC073333.1, DCDC1, STK3, MYORG, FRRS1L, SLC22A25, BBS5, PUS7L, AC008565.1, TPH2, COL28A1, CSMD3, LCLAT1, GPALPP1, FCRL2, RNFT2, CFAP97D1, GOLGA8F, CT476828.21, CT476828.5, HLA-L, ADH4, FTO,
GABPB2, ABCA9, DDHD1, CEP43, NEDD4, ASTN2, B4GALNT2, GOSR1, ZNF383, ROCK1P1, ABHD12B, ANKRD20A3P, CHP2, RP11-9J18.1, ZNF568, DUX4L19, C2orf81, ACSM2B, OPRD1, ZNF785, PEAK1, SCD5, ZNF717, DUX4L26, RAD51D,
CSMD1, USP17L11, CATSPER2, AC009299.4, NOS2P3, NPAP1, GTF2IP13, CES3, FBXL20, USP17L2, DELEC1, TECRL, GRIN2B, ADAM32, TSLIG3C, MMS22L, TBC1D29P, ZNF675, TEX9, NME7, ZNF99, PAAF1, FOXD4L5, RP11-432M8.5, SLC14A2

Transcription factor: ZNF585B (zinc finger protein 585B)
